regulation of intracellular signal transduction
Arabidopsis thaliana, Gene Ontology annotations

Any process that modulates the frequency, rate or extent of intracellular signal transduction.

Identifier: GO:1902531
Synonyms: regulation of intracellular signaling cascade; regulation of intracellular signaling chain
Parent terms: is a regulation of signal transduction
Regulates: regulates intracellular signal transduction
Child terms with annotated genes: regulation of TOR signaling (6); regulation of MAPK cascade (5); regulation of calcium-mediated signaling (1); regulation of small GTPase mediated signal transduction (13); regulation of phosphorelay signal transduction system (38); regulation of endoplasmic reticulum unfolded protein response (1); regulation of cell cycle checkpoint (2); negative regulation of intracellular signal transduction (25); positive regulation of intracellular signal transduction (8); regulation of SREBP signaling pathway (1)
Aspect: biological process
Evidence codes: IBA biological aspect of ancestor

Genes annotated directly: involved in, IBA (45):
AT1G03590 HAI2 AT3G63340 HAB2 PIA1 AT3G63320 AT3G55050 HAB1 AHG1 AT3G17090 AT5G02760 AT4G11040 AT1G16220 AT5G10740 AT3G12620 PP2C74 AT5G66080 AT3G51370 ABI2 AT2G34740 AT3G16800 AT3G02750 ABI1 HAI1 HAI3
AT1G43900 PP2C52 AT4G28400 AT5G26010 AT1G68410 AT5G27930 AT4G33920 WIN2 AT1G79630 AT4G32950 PP2CA AT5G01700 AT1G09160 AT3G05640 AT1G47380 AT3G23360 AT2G40860 AT4G38520 AT5G06750 AT5G24940

Further genes annotated to more specific terms (68):
- EBF2 (EIN3-binding F box protein 2)
- ERF3 (ethylene responsive element binding factor 3)
- EIL1 (ETHYLENE-INSENSITIVE3-like 1)
- EIL3 (ETHYLENE-INSENSITIVE3-like 3)
- DSPTP1 (dual specificity protein phosphatase 1)
- SFR6 (sensitive to freezing 6)
- SSP (kinase with tetratricopeptide repeat domain-containing protein)
- ETR2 (Signal transduction histidine kinase, hybrid-type, ethylene sensor)
- SCD1 (stomatal cytokinesis defective / SCD1 protein (SCD1))
- AT5G63135 (transcription termination factor)
- GNL1 (GNOM-like 1)
- EOL1 (ETO1-like 1)
- HK5 (histidine kinase 5)
- WRKY54 (WRKY DNA-binding protein 54)
- AT2G25570 (binding protein)
- CTR1 (Protein kinase superfamily protein)
- ERF4 (ethylene responsive element binding factor 4)
- REF6 (relative of early flowering 6)
- ETO1 (tetratricopeptide repeat (TPR)-containing protein)
- MKP2 (MAPK phosphatase 2)
- ATMIN7 (HOPM interactor 7)
- LSD1 (LSD1 zinc finger family protein)
- REN1 (Rho GTPase activation protein (RhoGAP) with PH domain-containing protein)
- RIC3 (ROP-interactive CRIB motif-containing protein 3)
- AT5G19390 (Rho GTPase activation protein (RhoGAP) with PH domain-containing protein)
- AT2G41225 (uncharacterized protein)
- LARP1a (LA RNA-binding protein)
- GNL2 (GNOM-like 2)
- AT3G54130 (Josephin family protein)
- MYB29 (myb domain protein 29)
- PIN6 (Auxin efflux carrier family protein)
- RTH (RTE1-homolog)
- SEH1H (Transducin/WD40 repeat-like superfamily protein)
- TAP46 (2A phosphatase associated protein of 46 kD)
- AT5G65100 (Ethylene insensitive 3 family protein)
- EBF1 (EIN3-binding F box protein 1)
- AT5G18610 (Protein kinase superfamily protein)
- ERS2 (ethylene response sensor 2)
- PLS (polari)
- ETR1 (Signal transduction histidine kinase, hybrid-type, ethylene sensor)
- NAC062 (NAC domain containing protein 62)
- PAD4 (alpha/beta-Hydrolases superfamily protein)
- EIL2 (ETHYLENE-INSENSITIVE3-like 2)
- MKP1 (mitogen-activated protein kinase phosphatase 1)
- RTE1 (protein REVERSION-TO-ETHYLENE SENSITIVITY-like protein (DUF778))
- EER4 (Transcription initiation factor TFIID subunit A)
- DRS1 (DROUGHT SENSITIVE 1)
- EIN3 (Ethylene insensitive 3 family protein)
- SPK1 (guanyl-nucleotide exchange factors;GTPase binding;GTP binding protein)
- AT3G60860 (SEC7-like guanine nucleotide exchange family protein)
- EDA10 (SEC7-like guanine nucleotide exchange family protein)
- EOL2 (ETO1-like 2)
- ERS1 (ethylene response sensor 1)
- SAB (HYPERSENSITIVE TO PI STARVATION 4)
- SYD (P-loop containing nucleoside triphosphate hydrolases superfamily protein)
- GN (sec7 domain-containing protein)
- AT4G35380 (SEC7-like guanine nucleotide exchange family protein)
- AT4G38200 (SEC7-like guanine nucleotide exchange family protein)
- AT3G59390 (glycosyltransferase family protein)
- AT3G55160 (thyroid adenoma-associated-like protein)
- SIK1 (Protein kinase superfamily protein)
- AT5G10120 (Ethylene insensitive 3 family protein)
- AT5G12150 (Rho GTPase activation protein (RhoGAP) with PH domain-containing protein)
- ORS1 (ORGAN SIZE-like protein)
- EIN4 (Signal transduction histidine kinase, hybrid-type, ethylene sensor)
- AT4G38495 (chromatin-remodeling complex subunit)
- WRKY70 (WRKY DNA-binding protein 70)
- AT4G16535 (leukocyte receptor cluster-like protein)
